abnormal stomach morphology
Mus musculus (genes given as human orthologs), Harmonizome dataset MPO Gene-Phenotype Associations

any structural anomaly of the hollow, sac-like structure of the digestive canal between the esophagus and the small intestine that functions to emulsify food (Mammalian Phenotype Ontology, MP_0000470)

Link: http://www.informatics.jax.org/searches/Phat.cgi?id=MP:0000470
Set type: phenotype
Association: gene-phenotype associations from phenotyping studies of knockout mice
Measurement: association by various assays depending on phenotype

Genes (122):
- A4GNT (alpha-1,4-N-acetylglucosaminyltransferase)
- AGR2 (anterior gradient 2, protein disulphide isomerase family member)
- AHR (aryl hydrocarbon receptor)
- AIRE (autoimmune regulator)
- APC (APC regulator of Wnt signaling pathway)
- ATP2A2 (ATPase sarcoplasmic/endoplasmic reticulum Ca2+ transporting 2)
- ATP4A (ATPase H+/K+ transporting subunit alpha)
- ATP4B (ATPase H+/K+ transporting subunit beta)
- BARX1 (BARX homeobox 1)
- BHLHA15 (basic helix-loop-helix family member a15)
- CA2 (carbonic anhydrase 2)
- CA9 (carbonic anhydrase 9)
- CCDC39 (coiled-coil domain 39 molecular ruler complex subunit)
- CCKBR (cholecystokinin B receptor)
- CFC1 (cryptic, EGF-CFC family member 1)
- CHRNA3 (cholinergic receptor nicotinic alpha 3 subunit)
- CHUK (component of inhibitor of nuclear factor kappa B kinase complex)
- CITED2 (Cbp/p300 interacting transactivator with ED-rich tail 2)
- CLDN18 (claudin 18)
- CLEC7A (C-type lectin domain containing 7A)
- COL4A4 (collagen type IV alpha 4 chain)
- CYBB (cytochrome b-245 beta chain)
- CYLD (CYLD lysine 63 deubiquitinase)
- DAW1 (dynein assembly factor with WD repeats 1)
- DCN (decorin)
- DHRS7B (dehydrogenase/reductase 7B)
- DNAAF2 (dynein axonemal assembly factor 2)
- DNAAF4 (dynein axonemal assembly factor 4)
- DNAH11 (dynein axonemal heavy chain 11)
- DNAH5 (dynein axonemal heavy chain 5)
- ERBB3 (erb-b2 receptor tyrosine kinase 3)
- ERCC5 (ERCC excision repair 5, endonuclease)
- EZR (ezrin)
- FERMT1 (FERM domain containing kindlin 1)
- FGF10 (fibroblast growth factor 10)
- FGFR2 (fibroblast growth factor receptor 2)
- FOXJ1 (forkhead box J1)
- FOXL1 (forkhead box L1)
- FUT7 (fucosyltransferase 7)
- GAST (gastrin)
- GDF11 (growth differentiation factor 11)
- GDNF (glial cell derived neurotrophic factor)
- GPR39 (G protein-coupled receptor 39)
- GPX7 (glutathione peroxidase 7)
- GRHL3 (grainyhead like transcription factor 3)
- GUCY1B1 (guanylate cyclase 1 soluble subunit beta 1)
- HES1 (hes family bHLH transcription factor 1)
- HHIP (hedgehog interacting protein)
- HNF1A (HNF1 homeobox A)
- HRH2 (histamine receptor H2)
- IFT122 (intraflagellar transport 122)
- IL6ST (interleukin 6 cytokine family signal transducer)
- INHA (inhibin subunit alpha)
- INVS (inversin)
- IQGAP1 (IQ motif containing GTPase activating protein 1)
- IRAG1 (inositol 1,4,5-triphosphate receptor associated 1)
- ITPKB (inositol-trisphosphate 3-kinase B)
- KCNE2 (potassium voltage-gated channel subfamily E regulatory subunit 2)
- KCNQ1 (potassium voltage-gated channel subfamily Q member 1)
- KEAP1 (kelch like ECH associated protein 1)
- KIT (KIT proto-oncogene, receptor tyrosine kinase)
- KITLG (KIT ligand)
- KL (klotho)
- KRT4 (keratin 4)
- KRT5 (keratin 5)
- LAMA3 (laminin subunit alpha 3)
- MBD4 (methyl-CpG binding domain 4, DNA glycosylase)
- MCOLN1 (mucolipin TRP cation channel 1)
- MEGF8 (multiple EGF like domains 8)
- MKS1 (MKS transition zone complex subunit 1)
- MYCN (MYCN proto-oncogene, bHLH transcription factor)
- NEUROG3 (neurogenin 3)
- NFKB2 (nuclear factor kappa B subunit 2)
- NKX6-3 (NK6 homeobox 3)
- NODAL (nodal growth differentiation factor)
- NOS1 (nitric oxide synthase 1)
- NPR2 (natriuretic peptide receptor 2)
- OCLN (occludin)
- ODAD2 (outer dynein arm docking complex subunit 2)
- PBX1 (PBX homeobox 1)
- PDGFRA (platelet derived growth factor receptor alpha)
- PDX1 (pancreatic and duodenal homeobox 1)
- PITX2 (paired like homeodomain 2)
- PKD1L1 (polycystin 1 like 1, transient receptor potential channel interacting)
- PKD2 (polycystin 2, transient receptor potential cation channel)
- PLG (plasminogen)
- PRKG1 (protein kinase cGMP-dependent 1)
- RAG2 (recombination activating 2)
- RDH10 (retinol dehydrogenase 10)
- REL (REL proto-oncogene, NF-kB subunit)
- RUNX3 (RUNX family transcription factor 3)
- SEC23B (SEC23 homolog B, COPII component)
- SHARPIN (SHANK associated RH domain interactor)
- SHH (sonic hedgehog signaling molecule)
- SLC26A9 (solute carrier family 26 member 9)
- SLC4A2 (solute carrier family 4 member 2)
- SLC9A1 (solute carrier family 9 member A1)
- SLC9A2 (solute carrier family 9 member A2)
- SLC9A4 (solute carrier family 9 member A4)
- SMAD1 (SMAD family member 1)
- SMAD4 (SMAD family member 4)
- SOX11 (SRY-box transcription factor 11)
- SOX2 (SRY-box transcription factor 2)
- SPDEF (SAM pointed domain containing ETS transcription factor)
- SST (somatostatin)
- STK11 (serine/threonine kinase 11)
- SYTL2 (synaptotagmin like 2)
- TBC1D32 (TBC1 domain family member 32)
- TCTN2 (tectonic family member 2)
- TES (testin LIM domain protein)
- TFF1 (trefoil factor 1)
- TFF2 (trefoil factor 2)
- TGFB1 (transforming growth factor beta 1)
- THBS1 (thrombospondin 1)
- TMEM67 (transmembrane protein 67)
- TNS3 (tensin 3)
- TP53 (tumor protein p53)
- TP63 (tumor protein p63)
- TRIM50 (tripartite motif containing 50)
- TTC7A (tetratricopeptide repeat domain 7A)
- VSIG1 (V-set and immunoglobulin domain containing 1)
- ZIC3 (Zic family zinc finger 3)
